Organism: Homo sapiens
Source: Harmonizome dataset Achilles Cell Line Gene Essentiality Profiles
Set type: cell line
Association: gene-cell line associations by sensitivity of cell line to gene knockdown
Measurement: relative cell proliferation

Increased fitness (240):
ADA2, ELP3, USF2, UBE2J1, ZNF358, PLK3, POR, CPB2, PRKCSH, TUBA1A, LSM7, GBA2, ARHGEF2, NDUFB8, IL7R, RPL6, SGPP1, CHD8, PRMT1, COX6A1, CCND1, RGR, ZFAND3, ZNF788P, ZNF793,
PLD2, SPINK4, TBL1XR1, ZIM2, MFN1, ZNF282, CELA2A, H1-8, LPAR1, OR10A5, TNFRSF10D, TUBB, PIK3CB, SSX3, CST3, NFYB, METTL4, AVIL, RBM26, API5, SLC26A3, TMED3, TAAR6, CHAF1A, IL17A,
ADAM23, PCDHB5, IKZF4, ZFP36L1, ZFYVE16, ALX3, ZNF91, RABL3, EIF3J, IGFBP4, RBKS, ICOS, ST13P4, SSX6P, AKR1D1, ACP7, SLC26A2, PSAT1, SLC30A8, NRTN, ATP5F1C, POMGNT1, SPEN, MYH7, PCGF6,
GPRC5C, ILK, MAPKBP1, OR7E91P, NR3C2, ATF7IP2, GPR135, TNS3, CCT5, CALB1, COPZ1, HSD17B2, PCDHA10, HOMER2, ZNF12, ZNF555, IGF2, CD109, RHOT1, STAT5A, MDH1B, SSX7, SUB1, OR2T5, PTH2R,
SSX2B, RARA, ENPP3, SRPK1, PRDM2, IL4R, TRIM63, DLX3, ZBTB45, NR2E1, OAZ1, NUAK1, GNPAT, OR10S1, RGS4, NDUFC2-KCTD14, PRPF6, NAT10, GUSBP1, MED17, FAF1, NR1H4, SPSB1, PRICKLE1, ACSL4,
CRELD2, UGT2A1, SENP3, CAPZB, NTF3, ACTR3, CLEC4D, MS4A14, EIF2B3, GLYCTK, CPSF2, CKS2, PSMA3, GPR143, RPS6KB1, CYP3A4, ATP6V1H, WTAP, ST6GALNAC2, BAG2, FAM120A, FUT8, ZNF37A, PPARG, EIF3G,
DMRT3, RHOB, PSMD8, GRHL2, CALM2, ITGAV, PPP1CB, HMGB2, CXCL11, ADAMTS13, DERA, C19orf48P, DDX17, ZNF454, MRGPRD, ALDH9A1, PNLIP, AUP1, TAS2R20, NUP155, RBP4, CASK, PIGR, BBS4, ABCB11,
SDK1, SLC39A4, A2ML1, NOD2, SARDH, ARHGEF3, UFC1, EPHA7, LPP, LILRB1, SERPINA6, MATN3, DBNL, ACKR5, ABCD2, FNDC3B, EWSR1, SERTAD3, PRCP, TEAD1, BBOX1, INS-IGF2, RAB34, ZNF708, RNF217,
AGAP6, IL27RA, RAB11A, LHB, UBL7, AHCTF1, OR4D1, MORC1, MED4, ARHGEF12, BCL2L11, NEK1, SLC22A13, ABHD14A, NAT8B, FBXO3, TUBB4B, SFTPB, TM9SF2, NTAN1, SUOX, AQR, NUP214, SLC19A3, ASRGL1,
MVD, CYP24A1, GDF2, HOXB8, SEC24B, ACTR2, MED19, SAG, EIF2D, ASF1B, CYLD, PDCL3, MTM1, NOS2, ATP6V0E2

Decreased fitness (231):
NAA20 RGS17 ZNF382 STRN GJA3 RUNDC3A ZNF792 KCNN1 SLC25A15 MELK SERHL2 PCDHB4 ROGDI UGT2B17 BIRC2 KCNJ4 H3C7 HRG MMP13 HRK AIPL1 DSCAML1 GVINP1 SNTB2 NAPEPLD
SLC34A3 OR13A1 MPG AP1S2 ABHD16B NLRP3 HSD17B11 GIT2 TCERG1L UGCG ZNF557 FREM1 ARHGAP15 ARSB MID1 CD1C GNGT2 KIR3DL2 LIPE ERCC6 IDI1 FOXD3 MTHFD1L MBOAT7 SKIL
RYK ZNF568 SLC6A20 ZNF766 U2AF1L4 CKM TRMT1 CD3G TAF3 EPHA4 ZNF613 AGPAT5 TMF1 DCHS2 SLC2A4 RIC8B TRIM13 GMDS WDR54 RUFY1 LOC441528 CLEC3B APBB3 CYP1A2 CELSR1
ZNF702P ESRRA IQGAP2 OCRL CENPN NFKBIB ACOX1 BST2 NTRK3 RAB21 TREML2 MS4A7 UGDH PAX9 ANAPC16 EDAR RSAD1 C6orf118 CPLANE2 SLC16A14 MDK SLC17A5 LENG8 TPK1 CNTRL
TNS1 KLK4 JMJD6 NME6 CPN1 RCN2 GNG7 ATP8B1 ACSL6 TTLL1 ANXA7 ROCK2 TPM3 MCHR1 HYAL1 PLXNC1 GUCY1A2 MGAT2 CCL7 SEMA5A SERPINB2 ARL3 EFHD1 UGT2B15 KCNK10
GJB1 SMU1 PAQR5 IFT20 BBS1 ITGA6 RLF ZNF417 VIM GSDME SLC25A33 FN3K GBX2 PYROXD1 MLKL TUBA3C TPM2 PDE6G SLC35F2 MAP4K3 KIF13B ARHGEF1 OLFM1 ITGA3 TRIR
TXNDC8 PDHB IGF1 HARS1 RRAGB PLA2G6 ARHGDIB ZNF813 SLAMF7 RGSL1 MMP14 CDH3 RASL10A AP3S2 SGCE SLC25A23 IDH3G RNPEP GTF3C3 ELF1 IRX3 TCF3 MRPS16 PHLPP1 CBS
ATP12A TGFB2 CRYBB1 HOXC10 RAB35 KIF1B TMEFF2 ZSCAN5A GAL PSTPIP2 PHKB GATAD1 HESX1 TLX1 GATAD2A APBB1 BCKDHA BRD8 IL4 TRPV3 IFIT3 RNASE6 METTL14 ATP6V0E1 INA
H3C1 RNF19B HNRNPH1 TRAT1 KIR2DS5 CACNA2D2 IL2RA LMO4 CDKL1 DGKG TPSD1 DUX3 COX7A1 CD79A ACYP1 OR1S1 IFNA6 HAAO CNGA3 USPL1 GNA11 KIR2DS2 WFDC10B APOO GIPR
ATP10A ACAT2 AASDHPPT MTNR1B IFNA16 ZNF84

Set: NCIH2171
disease: carcinoma; small cell lung cancer (lung primary) (Cell Line Ontology, CLO_0008060)
